macrophage colony-stimulating factor receptor activity
Mus musculus, Gene Ontology annotations

Combining with macrophage colony-stimulating factor (M-CSF) receptor ligand and transmitting the signal from one side of the membrane to the other to initiate a change in cell activity by catalysis of the reaction: ATP + a protein-L-tyrosine = ADP + a protein-L-tyrosine phosphate.

Identifier: GO:0005011
Synonyms: M-CSF receptor activity; macrophage colony stimulating factor receptor activity
Parent terms: is a transmembrane receptor protein tyrosine kinase activity
Aspect: molecular function
Evidence codes: IBA biological aspect of ancestor; IDA direct assay; IEA electronic annotation; IMP mutant phenotype; ISO sequence orthology

Genes annotated directly (1):
- Csf1r (colony stimulating factor 1 receptor): enables, IDA (has input Stap1) PMID:19100238; IMP PMID:8007983; IBA; IEA; 1 more
